Transcription factor: HEY2 (hes related family bHLH transcription factor with YRPW motif 2)
Species: Homo sapiens
Database: ChEA3 tissue library, upper GI
Content: genes co-expressed with the factor in samples of this tissue

Co-expressed genes (300):
CTD-2561J22.2 RP13-383K5.4 TMEM217 RP11-259G18.1 IGHV3OR16-13 LONRF2P2 ZNF209P CTB-187L3.1 GTF2IP3 RP11-341D18.5 NUDT19P5 AC027612.4 RP11-198M15.1 FRG1FP CEACAM3 RP11-557J10.3 AC005795.1 CTC-429P9.4 ABC13-47488600E17.1 SYCE1 HNRNPMP1 RP5-875O13.7 RP1-47A17.1 DPH3P1 SYPL2
TMPRSS6 PBX2P1 CH17-60O17.7 ATP5F1AP2 VSIG8 RP11-10G12.2 SLC25A1P5 CTD-2370N5.3 CIBAR1P1 H2AC7 PDE6C INSL3 GDF9 IL6STP1 ZNF35 RP3-468K18.7 DNASE1L2 F5 TGFBRAP1 ASB1 IGKV1-9 TNFRSF17 IFNLR1 IGHD TPM3P6
SSTR1 GFI1 STAG3L1 PEBP4 SPATA31H1 RP11-497H16.8 RTP4 MAST1 RP11-152F13.13 TAGLN2P1 RPS2P4 LAMP5 CDH19 PCDHB9 TATDN2P2 ALPK3 RP11-638L3.4 TMEM86B CIAPIN1 TPSB2 TIPE3 ZSCAN20 ADAM8 PROCA1 SLC29A4
RP11-51L5.7 IGHV3-23 ARMC12 EGFLAM GDF1 TPSAB1 ST13P21 DNM1P34 RLBP1 AL135787.1 CTD-2213F21.1 PDILT ST18 MCTP1 UQCRFS1P1 SOX10 SMPD1 RAB11FIP4 WFDC11 CASTOR2 RP11-446E24.4 LCN10 MYRIP RAB30 RP11-56B16.2
RDH12 CHRDL2 DENND11 PSD4 AC009299.5 OR7E104P IKZF1 MGAT3 TMEM198B JMJD4 PPP1R2P4 SPN MAST3 TMEM132C GOLGA6L1 BCAN SLC5A5 NRTN RASA4CP IMPDH1P10 RANBP6 MYO3A RP11-228M15.1 AC007192.4 ZGPAT
JADE2 GTF2A1 SPTB ZNF852 ISLR2 SRP68 CST7 WRAP73 CCDC85C CTD-2315A10.2 MYCN MGAT5 AHCYL2 RPS3AP42 RPRD2 RP11-678D18.1 RP11-93H12.3 OR6C4 PCID2 CEP57L1P1 MEPCE RPL21P109 ARHGEF37 SLC9A5 PAQR6
AC245015.1 OLFML2A CTC-448F2.3 RP11-451O13.1 CD200R1L TBC1D13 RP11-432F4.2 KLHL11 RP11-296O14.1 ATP8B4 RP11-440K22.1 ZMYND19 RP13-75G22.1 RP11-228G3.1 GATA2 SOWAHB MMP24OS C9 TMEM267 FIGNL2 GAPDHP39 SLC22A10 RP11-488C13.1 RPL6P27 MNMIP1
AMER1 ZBTB33 TPSD1 TRPC4 MPG INSIG1 TRIM25 AKAP5 AC003006.7 DNAAF8 TEKT5 RP11-424C20.2 NKX2-3 RP11-555K12.1 PTPDC1 FANCG PRADC1 KLHL36 SYN3 C2CD4B RP11-134F2.7 IGKV1-12 RP11-570P14.1 AC108039.1 TUBB1
RHBDF1 CTC-260E6.2 NPFFR1 GPR173 TBC1D24 TFCP2L1 APOBR THAP10 AC105399.2 PRAM1 C1orf74 TP53AIP1 SLC2A3P1 RP11-187C18.3 PPP1R18 IRF2BP1 TBC1D16 TMUB2 GLUD1P3 STAC ELAPOR1 FOXA3 ITGAL RAB20 RP13-140E4.1
KCND1 SLC27A3 PDIA3P1 RTN2 XX-CR54.1 KIAA1614 CMTM4 RP11-570J4.1 MOB3A LPL DAXX COL20A1 MRPL46 CCL16 MTND4P6 RBMX2P3 RP11-287J9.1 ADCK1 ELOCP32 OR10R1P STK16 GRAMD1C NDUFAF4P1 H2BC6 RP11-83J16.1
RP11-382H24.2 COG5 RP11-367O10.1 C10orf55 GPATCH8 TOMM20P4 KCNK17 DUTP6 KCNAB2 CNPY4 MTERF3 SLC25A15P3 HDDC3 COL28A1 TXNDC16 ITPKA AF186192.5 SH2B1 TMEM94 RPL17P51 TMEM71 S100B DDX23 LINGO3 SKINT1L
LRRC4 JDP2 C2orf42 FAM181A AC007560.1 ARRB1 KCNQ2 BUD13 UBBP4 MRGPRF AC138969.4 DESI2 TMEM87B SPPL2B ITGB3 GADD45A MCM9 ARPC4-TTLL3 UNC5B MYBPHL ZMAT1 TNFSF13B BEND3 PABPC3 EIF4A1P2
